Organism: Sus scrofa
Source: Gene Ontology annotations
Aspect: cellular component
Evidence codes: IBA biological aspect of ancestor; IEA electronic annotation

Genes annotated directly (3):
- SCAF8 (SR-related CTD associated factor 8): part of, IBA
- A0A8W4FJX4: part of, IEA; IBA
- PCF11: part of, IEA; IBA

Genes annotated directly: part of, IEA (4):
CPSF7 CLP1 A0A287B578 NUDT21

Further genes annotated to more specific terms (18):
- CPSF4
- WDR33 (WD repeat domain 33)
- CPSF2
- CSTF3
- CSTF1
- A0A4X1STL2
- SYMPK (symplekin scaffold protein)
- F1RF63
- CPSF3
- CSNK1A1 (casein kinase 1 alpha 1)
- TUT1 (terminal uridylyl transferase 1, U6 snRNA-specific)
- ZC3H3 (zinc finger CCCH-type containing 3)
- A0A8W4FAN2
- CPSF6
- A0A287BMQ8
- CSTF2T
- F1RF65
- SSU72 (SSU72 homolog, RNA polymerase II CTD phosphatase)

GO term: mRNA cleavage factor complex
Any macromolecular complex involved in cleavage or polyadenylation of mRNA molecules.
Identifier: GO:0005849
Parent terms: is a nuclear protein-containing complex
Child terms with annotated genes: mRNA cleavage and polyadenylation specificity factor complex (17); mRNA cleavage stimulating factor complex (2)
